Organism: Mus musculus
Source: Alliance of Genome Resources curated wild-type expression
Aspect: anatomical structure

Genes expressed here (1):
- Tgm5 (transglutaminase 5): (TS21, RNA in situ)

Structure: mesonephric glomerulus of female
Identifier: EMAPA:30547
Parent terms: is a mesonephric glomerulus; part of cranial mesonephric tubule of female
